SNU-182
Homo sapiens, Enrichr library DepMap CRISPR GeneDependency CellLines 2023

Set type: genes whose CRISPR knockout reduces the fitness of a cancer cell line
Resource: https://depmap.org/

Genes (456):
H2AC21, H3-4, GLRX3, POLG2, SHE, NDUFA6, GRAMD2A, EML6, MZT2A, FOXO3, UFM1, ASH2L, VPS4A, CNPY2, PAK2, PLEKHM1, PNPLA6, ARHGAP11A, KRTAP4-3, TACC3, SETD1B, MARCHF9, ITGAV, LAMTOR4, ICE2,
TADA2A, RAB11A, PRRC2A, SNAP29, SGCA, NISCH, SCG5, ITGB3, C1QBP, TM2D3, CREBBP, HEATR3, COG6, QTRT1, HEXIM1, H2AC7, PRRC2C, BRCA1, ARID4B, PDCD6IP, EXOC4, RIMBP3, REEP1, NDE1, TOP3B,
STK40, CD164, NEK1, HK2, MIB1, SMCHD1, TOMM40L, MRPS35, ATP23, TROAP, HCFC1R1, STAMBP, KIF18B, LST1, MTFMT, CNOT9, PTMS, ILK, PCM1, TUBA8, KLHL27, CYC1, FERMT2, WDR73, MED10,
SH3BP5L, DCTN1, EP300, MRPL16, UBAP2L, ARHGEF2, POLE3, SURF4, VPS29, UBR5, LRRC10B, ARHGAP27, OR4N2, MICOS13, BARD1, FANCF, SIVA1, CDCA3, ALKBH5, ATP5MC1, SOX9, PDSS1, TTC9C, WDR76, SLC3A2,
WDR48, BICDL2, TFAP4, ITGB5, KMT2D, EPC1, UBIAD1, PARD6B, MRPS26, PC, PPP6C, KAT7, ASCC3, POFUT4, EXTL2, USP18, NUDT17, DTD1, GPATCH8, MRPS28, COG4, LUC7L2, EIF3L, DERL2, PRDX2,
POLR3D, SEC23IP, BCKDHB, MYRF, FIMP1, TXNDC17, CC2D1B, AKIRIN1, MATR3, YAP1, BIRC6, TOR1AIP2, LLPH, MYO18A, CLCC1, DIPK1A, KLF16, CPT2, HOXC10, DNAJA1, PDS5A, DGCR6L, SRRM2, KLF5, PRCC,
ANKRD11, NUTM2A, NME2, NDUFA13, MEAF6, ARPC2, ZFC3H1, CHTF18, NFRKB, TAMALIN, EXOC2, PRR7, SDF2L1, NDUFB4, EXOC8, SLIRP, VPS53, XYLT2, UQCRQ, TIPARP, RANBP3, CIAO2A, CKS2, CLPX, LARP6,
WASHC2C, SMG8, SSR2, HNRNPUL2, PDCL, MAP3K11, LMNB1, SHISAL2A, FAAP20, BRMS1, RBM33, CTXN1, SPINT1, HIF1AN, WDR26, YME1L1, SEPSECS, PARD3, TRAPPC13, MRPL48, MRPS7, LSM12, GOLGA6D, YPEL3, WARS2,
COXFA4L2, NUP42, IPPK, BNIP3, ZDHHC18, MRPL17, CASC3, CCDC43, RAB1A, ITM2B, REM1, MYCN, L3MBTL1, LIN54, VMA21, CKAP2, NDUFAF3, KMT5B, PPP2R2A, TAF4, EPOP, UBE2S, PPM1N, COX11, RELA,
TM2D1, THOP1, SLC39A10, TRIM61, ZNF281, KATNB1, SSR3, GCN1, MEIOC, RMND5A, C2orf68, MT1A, AHCYL1, SVBP, MRPL58, LCMT2, WWTR1, DDN, DRG1, ZNF143, HECTD1, SAYSD1, FAM229A, RAC3, C1D,
COQ2, DNAH2, OS9, KIF22, ARID2, LTN1, GNAI3, SERF2, RCC1L, ZNF593, ATP5MK, EEFSEC, BRCA2, MPV17L2, SETD5, CARMIL3, STRC, WDTC1, INHBE, CNEP1R1, ADAT3, MRPL51, AP1G2, SAP130, CFAP57,
HOXD1, H4C7, ARHGEF7, OR7G2, SETX, COPS9, FPGS, REST, CCDC74B, UBA5, TOX4, TM2D2, CENPF, PTK2, NDUFB11, SIGLEC11, DGCR6, CSH2, RSPH9, UQCC1, MAEA, RNF25, CCNE1, DNAJC13, IGHMBP2,
MOK, UBE2Z, TKFC, DDA1, CDC25A, NAF1, SOS1, TRIM9, SOCS3, VOPP1, HNRNPA1, SOX15, LCE3A, RRAGC, PABIR1, FAM50A, CCDC51, GABARAP, PIK3CA, CPAMD8, ZNF205, UBA6, SIMC1, RSAD1, GOLGA6B,
HYI, SPICE1, OR9G1, UBE2H, DACH1, LAMTOR1, SINHCAF, GRIN2A, ASB6, ERAL1, SMARCA4, NASP, VPS54, FHIP2B, CERCAM, TIPRL, UQCR11, CTNNB1, ATP5PO, KCTD10, SLF2, DPY30, RAB7A, MT1X, NAGLU,
BRAP, H1-2, PCNX3, MEMO1, SLC25A28, NUP188, DPM3, BCDIN3D, CITED4, ATXN7L3, ZNF217, NDUFB6, TSPYL5, NCOA6, DYNLT1, MAP2K1, YPEL1, MFSD1, H2AC25, NOA1, MRPL9, FAM168A, MRPL44, ATP5MG, LIN7C,
SEC62, RPL41, CTDNEP1, FAM185A, UQCC3, DPM2, SCNM1, ZNF428, PYM1, FANCM, PPP1R1A, TIMMDC1, NDUFA5, SBK1, MAPK14, NDUFAF4, PDCL3, HOXD13, RPP25L, RBM10, GJA8, STAG2, TSC22D2, PSTK, TAF1D,
TNPO1, TBC1D10C, CBFB, NUDT16L1, DUXA, SRSF9, PIGY, NUP58, GPX8, SLC25A18, WAPL, VWA5B2, RNF181, NAA38, ATP5ME, ARL4D, MS4A15, VPS39, GON4L, ZRANB2, MPPE1, RNF169, CNIH1, ST7, POC1A,
GATAD2A, EXT2, KPNA4, WAC, HEATR9, NDUFB8, SLC25A5, RAD54L2, TRIP4, CDK5RAP3, MARCHF5, PAGE2, FIS1, KIFBP, C8orf33, SNRNP48, NFATC2IP, MAPK15, UCHL5, TUBA3C, KDM5C, LRRC1, CCDC85B, PRODH, INTS10,
TMEM167A, FAR2, MIPEP, SMIM3, ZNF687, CYP27B1
